Set: Signaling By TGF-beta Receptor Complex R-HSA-170834
Species: Homo sapiens
Database: Enrichr library Reactome 2022
Set type: genes taking part in a curated pathway
Resource: https://reactome.org/download-data

Genes (91):
TGIF1, PPP1R15A, ITGA8, SNW1, CCNK, E2F5, NCOR1, ITGB3, CCNT2, UCHL5, CGN, SKIL, BAMBI, ARHGEF18, SMAD4, TGFB3, FKBP1A, UBE2D3, FURIN, NEDD8, TGIF2, RNF111, USP15, PMEPA1, SMURF2,
TGFB1, F11R, SRFBP1, PARD3, SMAD7, SERPINE1, ITGAV, TRIM33, TGFBR2, TGFB2, MAPK3, PPP1CC, LTBP3, TGFBR1, STAT1, CCNT1, HDAC1, UBE2D1, NEDD4L, USP9X, CDKN2B, RPS27A, RBL1, LTBP1, PPP1CB,
DAND5, MTMR4, LTBP4, ITGB1, UBE2M, CDK8, PPP1CA, STUB1, SMAD2, PRKCZ, CCNC, PPM1A, ATP1B4, RNASEH2A, ITGB6, SMURF1, XPO1, MEN1, SMAD3, UBC, CBL, UBB, ZFYVE9, RHOA, ITGB5,
MAPK1, WWTR1, PARD6A, TFDP2, EP300, ITGB8, CDK9, SKI, UBA52, NCOR2, PARP1, COL1A2, YBX1, E2F4, TFDP1, MYC
